PRPH2 (Homo sapiens): relations recorded in curated interaction databases

PRPH2 interacts with ACSL6 (BioGRID) [PMID 33961781]; CCK (IntAct) [PMID 32814053]; CD59 (BioGRID) [PMID 33961781]; CNGB1 (HPRD) [PMID 11641407]; CPNE9 (BioGRID) [PMID 33961781]; CSTF3 (BioGRID) [PMID 33961781]; EXTL2 (BioGRID) [PMID 33961781]; GRAP2 (HPRD) [PMID 11641407]; HMOX2 (BioGRID) [PMID 33961781]; HSPE1 (BioGRID) [PMID 33961781]; ITPRIP (BioGRID) [PMID 33961781]; LAMP2 (IntAct/BioGRID) [PMID 30819798, 32814053]; MPZL1 (BioGRID) [PMID 33961781]; NCAM1 (BioGRID) [PMID 33961781]; NECTIN2 (BioGRID) [PMID 33961781]; NHERF1 (BioGRID) [PMID 33961781]; NRAS (BioGRID) [PMID 33961781]; NUP35 (BioGRID) [PMID 33961781]; PCYT1A (BioGRID) [PMID 33961781]; PODXL2 (BioGRID) [PMID 33961781]; POMGNT2 (BioGRID) [PMID 33961781]; POTEE (BioGRID) [PMID 33961781]; PRPF40A (IntAct) [PMID 32814053]; PRPH (HPRD) [PMID 10681511]; PTPRS (BioGRID) [PMID 33961781].
PRPH2 interacts with RAB9B (BioGRID) [PMID 33961781]; RAET1L (BioGRID) [PMID 33961781]; ROM1 (HPRD) [PMID 11641407]; SH3GLB1 (IntAct) [PMID 32814053]; SLC30A1 (BioGRID) [PMID 33961781]; SLMAP (BioGRID) [PMID 33961781]; SRSF5 (BioGRID) [PMID 30819798]; TNFRSF10B (BioGRID) [PMID 33961781]; TOR1A (BioGRID) [PMID 33961781]; UBB (BioGRID) [PMID 33961781].